Olfactory tubercle, molecular layer
Mus musculus (genes given as human orthologs), Harmonizome dataset Allen Brain Atlas Adult Mouse Brain Tissue Gene Expression Profiles

Set type: tissue
Association: gene-tissue associations by differential expression of gene across tissues
Measurement: gene expression by in situ hybridization

High expression (710):
TRERF1, RBM34, AP1S1, OTOF, TET2, TRANK1, LZTS3, WNT2, TMTC1, GNG7, OSBPL8, PRM3, DRD1, FILIP1, CRYBG3, HIRIP3, PPP1R7, PPP1R2, LRRK2, SPATA13, BCR, LUC7L2, ARGLU1, PDE8B, CCM2,
MYT1L, GNB5, C1QTNF7, ACTL6B, DNMBP, RXRG, SELE, ADD2, SH3RF2, MRTO4, ZBED3, GPR152, TOMM70, TMEM213, SERTAD2, NQO1, IRAK3, HNRNPC, CA11, SYTL5, TSPAN7, LEMD2, SRPK1, RGS9, E2F2,
MYO1B, EFHC2, TAC1, STRN, DOCK3, MAP2K1, CDK19, GPR83, FCHO1, GRIK5, SLC22A1, DOLPP1, SNX25, CBR3, HAND1, ADCY5, ARHGAP10, GSG1L, MMACHC, LIPI, VLDLR, PCDHGA7, PICK1, POLR3D, NR2C2AP,
SFPQ, B3GNT2, RRAD, ERLIN1, CCDC187, VRK2, RPS6KA3, ELMOD1, PDE7B, CACNA2D3, FLRT3, CAMK2B, UTRN, WFS1, FIS1, CHMP2A, GDF1, LIME1, CHMP4C, MCHR1, NAB2, LINGO3, GPR149, SMYD1, CYP3A7,
GLCCI1, RASGRP2, ABLIM2, DTX3, CDCA8, SPATA2L, ZC3H11D, PTTG1IP, RASD2, HABP4, RSPH4A, ROBO1, GNAL, NETO1, ASPHD2, PARD3, CYRIA, PCDHA6, GPRIN3, CD3D, ARL13B, ERBB4, PPP2R2A, IRF5, RARB,
PRSS46P, MAT2A, FUCA2, TRPS1, PITPNM2, DPF1, ABCB9, HOXD3, ZSWIM6, FXN, DDX17, PRKCB, FAM216A, GNRH1, STIL, AREL1, ADCY4, ANAPC13, CLIP4, KIAA0232, GPR26, ANK3, CKB, SMAP2, PER2,
CACNA1H, CDK17, LRRTM3, MRPS33, CDC42EP3, HHIPL1, PCDHB12, CSMD3, FHIP2B, BRWD3, CCKAR, ZNF827, TMEM88, ZNRF1, NDUFAF4, ARG2, FRAS1, WDPCP, SMG5, BTAF1, PRR15L, PPP1CA, RPS6KA5, SMAD4, PENK,
INF2, ANKS4B, SPRY2, CHMP1B, CHRM4, ITGB8, SYNDIG1L, WNT8A, ZMYND8, FBXL16, PADI4, GPR6, FKBP15, DCAF12L2, TBC1D8, PLEKHA5, PIK3C2B, RBM26, GP9, ARPC2, CCDC59, ECSIT, SPEG, OXCT1, PPP3R1,
ACTN1, CRY2, GPR88, EEFSEC, WNK4, DDX5, KCNK2, CCDC9B, MTA2, ACTR3, INTS10, KYNU, HNRNPU, SLC22A3, TOP1, UBQLN4, DHX40, IVNS1ABP, C4orf50, NTS, TWF1, NRP2, CNGA1, YBX1, LENEP,
ACY1, SH2D5, EPPIN, DYRK1B, RIC8B, ARL11, BCCIP, COX15, PDE10A, YLPM1, ARFGAP2, ZSWIM9, KCNA5, ATP2B2, CALR3, ZNF638, SMARCD3, GNB2, RYR1, UPB1, SPATS1, PIGA, SMURF2, FAM227B, EFHC1,
PLAC1, NANP, SLC30A2, PAPOLA, IL2RG, RAB40B, RASGEF1A, ABCC6, PCP4, FCSK, GPBAR1, ZNRF2, SHANK2, DOT1L, GUCY2D, SIPA1L1, MACROH2A2, CUX2, FOXL1, TESC, ATP2B1, SLC26A5, SESN3, XRCC2, CTU1,
SMYD5, PDZD8, CHD4, DMRTB1, SNIP1, IFNAR1, PBLD, MAGI2, TSLIG1, ZNF613, NUP43, ELAPOR1, MRTFA, CD96, SLC41A1, SMYD3, ADORA2A, SPATA6, NPY1R, ADRA2C, CRABP2, DGAT2, INSM1, SUN2, STRIP2,
PAPOLB, CWC27, SLC35G6, CDHR3, DYRK1A, MEF2D, SDHAF2, ZNF516, RUNDC1, PGM3, KAZN, GDNF, DMRT1, ARFRP1, GMEB2, BRK1, SLC1A7, DSTYK, WBP4, SOST, TBC1D30, ALKBH2, HACD2, AGAP2, PALM,
SERPINA9, ITGA5, ZNF217, TAF4, BCO1, RBM18, KDM5B, RCVRN, EIF3C, CNOT6L, S100A5, AVIL, UHRF1, DAB1, RAD54L2, SLC25A14, PTGES, CHTF8, POU3F4, KCNJ4, GUCY1A1, DGKB, MRTFB, ADAMTS9, CDK7,
PCSK2, USP28, SNX11, HSCB, CTSE, PNISR, DEPP1, CA8, MPRIP, PDE6A, GADD45B, SERTAD4, NECAB2, MTERF1, MRPL27, NLRP9, LRPAP1, SSH2, RNPEPL1, PIWIL1, SFI1, GPRASP3, STK32C, SNX3, PTPN5,
SPOP, KCNIP2, ITM2C, GRIN1, CELF3, GCNT3, BCL9L, COMMD1, NRG2, NUP93, CEBPD, ISL1, MARK3, NCOA1, HFM1, EPOR, TCF21, OXSM, MRO, CLHC1, ATP5MF-PTCD1, IL5RA, GLCE, PELI1, ROMO1,
BIK, MACC1, CELSR3, AGPAT1, DRD2, TNRC18, PPTC7, RRAGD, HIP1R, CALN1, UQCRC1, NGEF, RIOX2, FXYD4, CAPN9, PEBP4, TMEM106B, ARHGAP20, PDE6D, ATP2B3, ACAP3, FLRT1, DPY19L3, SON, ITPA,
HTR5A, NAT10, LTBR, FYB1, TEPSIN, PIRT, DMBT1, CNOT7, REM2, MCM4, MYO18A, CFAP206, TCF15, PRSS36, PDYN, DHRS4, CAMK2G, CYP11A1, AMD1, ZGPAT, CCL19, PPP1R9A, CYP46A1, SLC43A1, ERF,
ASIC4, HABP2, VWA2, SVBP, OVOS2P, DGKH, CHN1, RUBCNL, CMSS1, GPR155, KPTN, ATP6V0D2, CRISP2, GUCY1B1, IFT56, UGT2B10, CNFN, NLGN1, MST1R, SMIM8, ADGRB1, PPP3CA, GARIN1B, ADIPOQ, DHX32,
MEP1A, ARHGAP32, TRA2A, TTLL1, ALCAM, STK10, SHC3, IGF2BP1, LRRC2, VWA5A, SYNGR4, XRCC1, TMOD1, ARID1B, DNAJB11, KRI1, NANOS1, KDM8, AFG3L2, TIMM10B, RPS6KL1, BTG3, TMTC2, RNF126, COQ10B,
WSCD2, MYF6, VPS37A, PAPOLG, SMPD3, ZBTB2, HLTF, RGL1, ABHD2, NR0B1, ITGAV, PATJ, TNS4, CLDN10, KLHL2, NPFFR2, SETD2, KDM3A, SLC4A11, POLR2E, AQP7, SLPI, APOF, FBXO48, CD2,
UBAP2, SHKBP1, KLHL10, RAB19, CLVS1, SH3PXD2A, ERCC8, PKHD1, TIAM1, VPS16, PSMD10, RGS7BP, ZNF770, SH2B2, JCAD, ADGRB3, SREK1, F2, CREM, RIMBP2, MTCL1, FBXO32, TENM4, CEP15, ASH1L,
ANKLE1, PSAPL1, FBXO8, CYLD, POLB, FAM110B, SLC22A12, TMCC3, CCDC71L, BRINP1, PTGR1, AZI2, RIC1, PPP1R12A, EDDM3B, HSD3B7, NAB1, ZNF471, FNBP4, SCMH1, INTS12, SLK, ZNF507, TTYH1, NRARP,
FGF8, ANKRD11, SBSN, TMEM125, PPP1R3C, MBNL2, SLX4, PPP1R16B, KPRP, WDR37, ATP8A1, CYFIP2, YPEL2, RBM7, KRTAP13-2, NFE2, PLCB1, MAGEB16, MAN2A2, SGCE, ANKRD60, FAM50A, SECTM1, RGS8, CRACDL,
TMEM220, IBTK, ACVR2B, DCPH1, LEFTY1, AIRE, RGS20, CCDC14, FAM219B, DDX6, NPAS4, SELPLG, YTHDC1, ACTC1, PDE11A, PIGY, NPAS2, CHST15, IL27, DHRS11, SRSF11, FASTKD5, GABRD, IL17RD, XXYLT1,
PDE9A, TNFAIP6, SLC22A24, BNIP5, FBXW5, PDE4B, IL17F, CELF2, SRXN1, IL10RB, DUOXA1, NUFIP2, VIL1, RAPGEF2, IMPA2, OPRK1, OR10P1, DBN1, SCN4B, PHACTR1, RSBN1, DEUP1, AVEN, GTF2H1, RAD52,
TOR1AIP1, HMG20B, IL17B, SLC25A24, POU2AF1, RAB11FIP2, KCNE4, ID4, STK11, RNASEL, PWP1, FBF1, PLA2G4E, TPP1, CCRL2, SHB, TRIM26, GBP3, KMO, DGKI, PHACTR3, RTBDN, STX11, PDIA5, CHN2,
HTR2A, TACR1, SUGT1, PRR14, MYH10, PCDHGB3, PP2D1, CABP5, OTOL1, EPHA6, RNF8, ABCG2, SLC25A26, TSNAX, CFAP96, CLCN1, RALGPS2, ZSCAN12, LPAR2, OR5J2, ROR2, EIF4ENIF1, LYSMD3, MN1, MEIS3,
KMT5C, BAZ1A, PPP2R5D, SLC29A3, KIF6, STXBP2, SOFU1, INHA, CLEC11A, CDX1

Low expression (822):
CRLS1, TSSK1B, PEX2, IFI35, NPDC1, DDX3X, CAST, OR56A3, PLA2G12A, RABAC1, CD93, FGF21, NTRK3, LSAMP, SERPINA3, ESS2, JADE3, CATSPER2, ALDOB, ITSN1, PDGFRA, BCAP31, PEX5L, LMNTD2, SLC4A8,
POP4, ARL5B, PCNA, LTN1, NUDT7, FAM234A, ZMAT2, CCT8, COBLL1, ENGASE, ZNF394, ANLN, CDH22, PYROXD2, ATE1, DSTN, PGAP4, SCARB2, ZBTB6, ZIC4, DAP, GGA3, ATP10A, NFIX, CRKL,
IGSF23, TMEM242, LMO4, PPFIBP2, USP53, SPTLC2, ANO10, CTPS1, PCDHGC4, TUT4, SIN3B, KCNC2, KLHDC10, KLHDC2, RAB4B, AIFM3, LY6E, INSIG1, FOXA2, NCALD, SLC26A1, RWDD2A, GGPS1, GNRHR, SQLE,
MPDZ, IFT122, C21orf91, IFTAP, XKR9, RIMOC1, HK1, DES, POLR2A, POLI, ADAM9, PREPL, RIMKLB, IFT81, PTGER2, CLK1, KIF5A, SHROOM4, DLC1, GRIK1, RAVER1, NOL10, KANSL3, ALG2, ZMAT4,
GTPBP8, TRPC4AP, RBM11, SEPTIN2, CAPNS1, BST1, GNAS, RRAGC, RUSF1, ZBTB14, IL10RA, GRM2, PNLIPRP1, CFDP1, SLC35B1, BACH2, ABCG8, FAM161B, HES3, CD82, HSP90B1, PRDM6, PLAT, EPHB3, TAF1,
TUBAL3, KIF1A, NAP1L4, CTBP1, OPTN, CCDC191, UQCR11, IQCJ, CLK3, RNF6, LILRB4, GEMIN6, OR10J5, DNAH14, SLC35E3, HDX, SYNJ1, POLH, ZNF580, SCHIP1, LHFPL6, APAF1, JAM3, PRKCA, ALDH7A1,
PREP, FREY1, ABHD8, KISS1R, PPM1A, SERINC4, YWHAQ, PRSS35, LIMK1, ZNF398, TRDMT1, USP22, SYNJ2, GP2, ACAD9, LY75, SPNS2, DNAJC6, HEXD, NCKIPSD, RGS5, ACSL5, IFNB1, ELP1, PSMD7,
UBFD1, TMEM145, LAMTOR2, PEX11B, MAST1, MAP7D2, RAB5C, TECTA, GLB1, TBX21, THBS4, TTLL5, THEM4, C1orf210, AKAP7, ODF2, CSF1, KCNRG, DMAC2L, BACE1, BLOC1S5, DYRK2, CEACAM1, MRPL22, FEM1B,
GABRG2, RXYLT1, C1orf56, MARCHF7, SCNM1, CADM3, CACNA1G, OTOS, PSMB7, SLC7A13, SLC11A1, ABRA, IQSEC1, HSPD1, AASS, POPDC3, SLC22A15, MOCS3, BICDL1, FYTTD1, CCDC157, SMAD7, KDM2B, TRIM3, CNNM2,
ABCA9, TSPAN3, AKTIP, CNN3, RHBDL2, STX3, CACNG1, TFAM, HUS1B, EPB41L4A, PROX1, TTC12, NARS1, SLC7A5, NAP1L3, PYGL, YWHAH, COL4A1, ZBTB4, LMTK1, AGRP, TMT1A, AKAP13, HYPK, CYBC1,
RAB11A, PIGH, STMN2, STARD4, EHMT2, APBA1, ATP6V1G2, MRPL39, GLIS3, NALF1, MMAA, FLT3, PRSS37, ZNF496, SIAE, FASN, MRPS25, PTCHD3, ZNF689, GGACT, MICALL1, NPRL3, CR1L, TPMT, CIB2,
SHC4, PTDSS1, DENND2B, B3GNT1, EOGT, CAMK1, PTGES3, CLASP1, SGPL1, JDP2, YPEL4, ANKRD24, ELAVL1, AADACL4, BCAT1, BEND6, ADAMTSL2, SAT2, NPR3, KCNA2, TSHB, UHMK1, ADIPOR2, HMBOX1, WSB1,
BIRC6, RHOA, MSH2, KIF5B, FBXL5, ZNF226, FDX1, RFTN2, TSC22D3, SEPTIN9, SOSTDC1, NPAS1, PSMA5, FMO5, NME2, RLIM, RPS8, ATP8A2, CLDND1, PHKG2, TAS1R1, NMNAT2, CRYGB, C1QB, TAFAZZIN,
NRP1, TBCE, MTSS2, IBA57, BLTP3A, TDP2, PCYOX1, SHPRH, DUSP10, SLC8A1, RIC3, HIGD2A, PAQR8, TULP4, C17orf75, PEPD, NKAIN2, ZEB2, C2CD2, IFITM5, GRID2IP, FAM149A, CCT7, OS9, GPRASP1,
DRG2, EFNA5, PSTK, WNT9A, G6PC3, NSUN4, DIP2A, ZBTB41, TBC1D15, SETD5, PSMC1, DOCK9, PPARG, STAM, MAEA, ACOT13, MYBPC1, MTA3, CCT6A, PGM2L1, HOXD10, GLRB, ABCA13, CYB5R1, EMB,
SLC6A16, ALKBH6, RXFP2, USP25, EDIL3, PLCL1, LNX1, MGME1, TPT1, TMEM59L, MSN, TLK2, SLC39A11, ADPRH, KIFC3, CASKIN1, SNX32, WDR91, FEZ1, NDNF, DNAJC3, ZC3HAV1L, MPC2, ANKRD13D, MARS1,
HTRA2, FEZ2, NRIP3, CAT, DOK7, CHRNA9, GRIA4, TUBB2A, THY1, FXYD7, PLEKHM2, RBFOX2, C5AR1, SLC12A2, DGKQ, ATAD3A, IGSF10, DECR2, AK4, WDR1, RAB31, DDX25, ZBTB42, AK7, IFIT2,
CNRIP1, DNM1L, HCRT, CHGB, KLHL22, TECR, TAB3, DBR1, ST3GAL3, TSPAN14, KHDRBS2, DAPL1, RPS10, EVA1C, PEDS1, GNS, CEP128, NR2E3, PFDN2, SHISA4, APP, USP35, MTRR, ARHGAP44, NDUFC1,
SNRK, POLD4, UGDH, VAPB, RWDD3, SNRPN, AMIGO1, CD83, SCG3, SLC35F4, IHO1, FGFR3, SLC6A17, SPRYD7, GBF1, GNG5, PUS7, KNDC1, ZNF395, PNKD, TBC1D1, TBC1D24, SEC24D, AGPAT4, SLC22A4,
ARMC3, SURF1, KIFAP3, PTPRK, NRIP2, RAB3D, CDK6, VPS41, TBKBP1, CCT2, SLITRK1, ATP6V1A, OTOA, FRMD4A, CDC16, MARCHF11, P4HB, SEPTIN7, DRC2, KLHDC3, YPEL3, CBLN1, PLIN1, RDH14, FAT1,
KIAA0930, PTPN18, MEAF6, EID1, CEP68, YWHAB, SYBU, SNAPC3, SLC1A6, ETNK2, MAP1B, TMEM72, GPRC5C, PDCD6IP, STK25, NPR2, TPCN1, AGXT2, DAB2, FGGY, BHLHE23, RRAGB, RERE, PLXNA1, PTER,
OOEP, MAPK11, POLR2M, MTREX, DCAF5, SMIM12, TUBA3E, FAM8A1, ITPR2, SLC24A1, RNF10, UTP14C, DEPDC5, PDCD2, ZMYND19, FGF13, TRMT112, NOD1, NPHP3, FOXJ1, CLDN17, PTPRT, TIGAR, SEMA4G, OR13C8,
KCNC1, NCAPG, ESR1, NFE2L1, CFAP90, EEF1A1, FADS3, MIB2, MAP1LC3A, NRG3, SENP8, ANKH, FGF16, OTX2, ARRB2, ATM, CDC5L, SACM1L, INHBB, SSUH2, JRKL, GRPEL2, WDFY3, ASTN2, ATP6V0A1,
POLR2F, OSBPL11, HYOU1, RNF19A, SLC44A2, OGG1, MIPOL1, SLC2A6, ADAMTS2, HOXA2, SPSB1, BCAS1, MAPRE3, OCIAD1, HIPK2, NCOA7, ZRANB3, ATP7B, ING1, NEDD9, UBE2N, INSIG2, SPAG5, GHR, AGBL1,
MAT1A, SGO1, CD55, SRP54, MTUS2, IQCH, OR11L1, PRDX1, KRT1, SLC16A12, COG7, ATP6AP2, SFRP5, POLR3B, OLFM1, CLSTN2, PPIG, SEMA4F, CENPU, NDUFA1, RNF24, RPL26, FLNB, KLHL11, PDPN,
ATG4B, FLJ22184, GPR161, PSEN1, FLT1, ANKRD17, RPL15, GLB1L3, ITPK1, GLRX3, RPGRIP1, TMEM232, PTCHD1, ELOVL2, TMEM165, ERICH1, IER3, TRIM72, FGF20, SIRT2, PGK1, TTC27, RAP2C, EIF3E, PREB,
ZNF519, ERMARD, ARFGEF2, H3C8, PRKAR2A, EAF1, DOK2, CLPB, CDC25B, ARL9, TAGLN3, RORA, RASSF6, GRK2, NDE1, SDCBP, ACSL6, ELAVL3, PHF20, CAPN2, NOL4, ARID4B, ANKRD22, GRSF1, RAB33B,
POLR3K, TMEM25, DEGS1, LMX1A, AMN, VPS51, UBXN11, L1CAM, RING1, CRYGS, GATAD1, C1orf146, ATP5MJ, CDK10, NAXE, SARAF, OAT, FBXO41, AGAP3, RDH12, LRP8, PLCZ1, MASTL, UQCR10, IL22RA1,
MVD, WDFY4, CYP7A1, DOK1, WDR77, SLC30A5, CEP170B, DIAPH3, ZNF846, PDE5A, METTL4, TOX, CAPN6, TEX36, PEG3, UQCRFS1, CDKL1, TRPV1, MYOT, NCS1, ACTR10, NECTIN1, ORMDL2, IQCB1, CLEC4M,
OAZ1, MTMR3, UBE2W, LEPR, OR51I2, PEA15, OTOP3, PSMG1, MED19, IDH3A, EFS, NFIC, CHRNB3, CECR2, SLC16A1, SPAG8, TEAD1, CTSV, VAV2, TST, NME1, ENDOG, ALDH2, INTS1, LMTK3,
SRP19, CYTH3, LYNX1, GDF11, FXYD5, SNX14, MAP4K2, SLC25A39, ANXA11, PRDM5, PLCXD3, FAM185A, GAS6, KCNJ6, SCN8A, PIGT, ARHGAP27, GUK1, PLXNB3, HPGD, NCOR2, LRRC36, TMED3, ELOVL6, TYW2,
MAB21L1, GPN1, ELOVL7, ADAM15, KCNC3, PNMA5, CYP4A11, TINF2, TBC1D25, MYO1D, EHF, UFD1, PITHD1, SQSTM1, SFXN5, ATF7, MCM6, RAPH1, SHD, NAE1, SLC30A7, HP, MAP2K3, EEF2, SLC8B1,
ACE, CALCR, GHRL, MALL, CDAN1, KCNJ8, ASTL, PHYKPL, B3GAT3, C1S, COL8A1, ZFHX4, FRMPD1, C1orf21, URB2, BLOC1S6, ARSK, PLP1, CLCN6, EPS15, NCAM1, FPR2
